# intracellular water homeostasis

Organism: Candida parapsilosis CDC317
Source: Gene Ontology annotations
Aspect: biological process
Evidence codes: IEA electronic annotation

A homeostatic process involved in the maintenance of a steady state level of water within a cell.

Genes annotated directly (1):
- FLC2 (flavin adenine dinucleotide transporter): acts upstream of or within, IEA

Identifier: GO:0009992
Synonyms: cellular water homeostasis
Parent terms: is a cell volume homeostasis; is a intracellular chemical homeostasis
